Organism: Homo sapiens
Source: Harmonizome dataset DisGeNET Gene-Disease Associations
Set type: disease
Association: gene-disease associations curated from genetic association studies
Measurement: genetic association by data aggregation from genome-wide association and other genetic association studies

Genes (14):
- CASP3 (caspase 3)
- CAT (catalase)
- CHRM2 (cholinergic receptor muscarinic 2)
- GRM5 (glutamate metabotropic receptor 5)
- HGF (hepatocyte growth factor)
- INSR (insulin receptor)
- LEPR (leptin receptor)
- MME (membrane metalloendopeptidase)
- MMP2 (matrix metallopeptidase 2)
- MMP9 (matrix metallopeptidase 9)
- NTF3 (neurotrophin 3)
- SGK1 (serum/glucocorticoid regulated kinase 1)
- TGFB1 (transforming growth factor beta 1)
- TLR4 (toll like receptor 4)

Gene set: Symmetric Diabetic Proximal Motor Neuropathy
Link: https://www.disgenet.org/browser/0/1/0/C0271673
